establishment or maintenance of polarity of embryonic epithelium
Homo sapiens, Gene Ontology annotations

Any cellular process that results in the specification, formation or maintenance of anisotropic intracellular organization of epithelial cells in an embryo.

Identifier: GO:0016332
Parent terms: is a establishment or maintenance of cell polarity; part of morphogenesis of embryonic epithelium
Aspect: biological process
Evidence codes: IBA biological aspect of ancestor; ISS sequence or structural similarity

Genes annotated directly (2):
- WNT7B (Wnt family member 7B): involved in, ISS
- PALS1 (protein associated with LIN7 1, MAGUK p55 family member): involved in, IBA
